anterograde axonal transport
Rattus norvegicus, Gene Ontology annotations

The directed movement of organelles or molecules along microtubules from the cell body toward the cell periphery in nerve cell axons.

Identifier: GO:0008089
Synonyms: anterograde axon cargo transport
Parent terms: is a axonal transport
Child terms with annotated genes: anterograde synaptic vesicle transport (20); anterograde axonal transport of mitochondrion (5); anterograde axonal protein transport (9); anterograde neuronal dense core vesicle transport (4)
Aspect: biological process
Evidence codes: IBA biological aspect of ancestor; IDA direct assay; IEA electronic annotation; IEP expression pattern; IMP mutant phenotype; ISO sequence orthology; ISS sequence or structural similarity

Genes annotated directly (12):
- Ank3 (ankyrin 3): involved in, IMP PMID:31474508
- Ap3m2 (adaptor related protein complex 3 subunit mu 2): involved in, ISS; IEA; ISO
- Arl8a (ARF like GTPase 8A): involved in, IBA; IEA; ISO
- Arl8b (ARF like GTPase 8B): involved in, IBA; IEA; ISO
- Bloc1s6 (biogenesis of lysosomal organelles complex 1 subunit 6): involved in, ISS; IEA
- Caly (calcyon neuron-specific vesicular protein): involved in, IMP PMID:29949458
- Hap1 (huntingtin-associated protein 1): involved in, IMP PMID:19996106; IMP PMID:22731248; ISO
- Kif1a (kinesin family member 1A): involved in, IMP PMID:23245325
- Kif21a (kinesin family member 21A): involved in, IDA (occurs in hippocampal formation) PMID:22442075; IMP (occurs in hippocampal formation) PMID:22442075
- Kif2a (kinesin family member 2A): involved in, IDA PMID:7535303; IEP PMID:7535303
- Rab21 (RAB21, member RAS oncogene family): involved in, IDA PMID:22705394; IEA; ISO
- Spg7 (SPG7 matrix AAA peptidase subunit, paraplegin): acts upstream of or within, ISO

Genes annotated directly: involved in, IEA; ISO (6):
- Bloc1s4 (biogenesis of lysosomal organelles complex 1 subunit 4)
- Ap3s2 (adaptor related protein complex 3 subunit sigma 2)
- Mgarp (mitochondria-localized glutamic acid-rich protein)
- Ap3d1 (adaptor related protein complex 3 subunit delta 1)
- Nefl (neurofilament light chain)
- Sod1 (superoxide dismutase 1)

Genes annotated directly: involved in, ISS; ISO (7):
Spast, Snapin, Ap3m1, Bloc1s5, Bloc1s2, Bloc1s1, Dtnbp1

Genes annotated directly: involved in, ISO (4):
- Ap3b1 (adaptor related protein complex 3 subunit beta 1)
- Ap3b2 (adaptor related protein complex 3 subunit beta 2)
- Ap3s1 (adaptor related protein complex 3 subunit sigma 1)
- Bloc1s3 (biogenesis of lysosomal organelles complex-1, subunit 3)

Further genes annotated to more specific terms (18):
Agtpbp1, ENSRNOG00000062839, Trim46, Kif1b, Madd, Kif5a, Kif5b, Hspb1, Neto1, Map1a, Agbl4, Rab27b, Mapk8ip3, Sybu, Kif1c, Dlg2, Kifc2, Kif5c
